Disease: lung pleomorphic carcinoma
Species: Rattus norvegicus
Database: Rat Genome Database disease ontology annotations
Description: A pleomorphic carcinoma that is characterized by the presence of malignant glandular or squamous cells associated with malignant giant and spindle cells and that is located in the lung.
Identifier: DOID:0080899
Parent terms: is a lung carcinoma; is a pleomorphic carcinoma
Evidence codes: ISO sequence orthology

Genes annotated directly (2):
- Slc7a5 (solute carrier family 7 member 5): disease progression, ISO PMID:30300664
- Slc3a2 (solute carrier family 3 member 2): disease progression, ISO PMID:30300664
